Relations of Homo sapiens TNFRSF19 in curated interaction databases, through Pathway Commons

TNFRSF19 interacts with AMY1A (IntAct/BioGRID) [PMID 28514442, 33961781]; AMY1B (IntAct/BioGRID) [PMID 28514442, 33961781]; AMY1C (IntAct/BioGRID) [PMID 28514442, 33961781]; ARHGDIA (IntAct) [PMID 30337686]; CALML3 (IntAct/BioGRID) [PMID 28514442]; CALML5 (IntAct/BioGRID) [PMID 28514442, 33961781]; CRNN (IntAct/BioGRID) [PMID 28514442, 33961781]; CST1 (IntAct/BioGRID) [PMID 28514442, 36369321]; CST2 (IntAct/BioGRID) [PMID 28514442, 33961781]; CST4 (IntAct/BioGRID) [PMID 28514442, 33961781]; FLG (IntAct/BioGRID) [PMID 28514442, 33961781]; GIMAP5 (IntAct/BioGRID) [PMID 32296183]; HASPIN (IntAct/BioGRID) [PMID 28514442, 33961781]; HNRNPL (BioGRID) [PMID 28611215]; ITCH (BioGRID) [PMID 33961781]; JPH1 (IntAct/BioGRID) [PMID 28514442, 33961781]; KLK10 (IntAct/BioGRID) [PMID 28514442, 33961781]; LGR4 (IntAct/BioGRID) [PMID 28514442, 33961781]; LINGO1 (BIND) [PMID 15694322]; MAP7D1 (IntAct/BioGRID) [PMID 28514442]; METAP2 (IntAct/BioGRID) [PMID 28514442, 33961781]; MTURN (IntAct/BioGRID) [PMID 32296183]; NEDD4 (IntAct/BioGRID) [PMID 28514442, 33961781]; NEDD4L (IntAct/BioGRID) [PMID 28514442]; NEK4 (IntAct/BioGRID) [PMID 25798074].
TNFRSF19 interacts with NOP56 (IntAct/BioGRID) [PMID 28514442]; PEBP1 (IntAct) [PMID 30337686]; PHB1 (IntAct) [PMID 30337686]; PHLDB3 (IntAct/BioGRID) [PMID 28514442, 33961781]; PIP4K2C (IntAct/BioGRID) [PMID 28514442, 33961781]; PKP2 (IntAct/BioGRID) [PMID 28514442]; PLD1 (IntAct/BioGRID) [PMID 28514442, 33961781]; PLD2 (IntAct/BioGRID) [PMID 28514442, 33961781]; PLEKHG4 (IntAct/BioGRID) [PMID 28514442, 33961781]; PPL (IntAct/BioGRID) [PMID 28514442]; RTN4R (BIND) [PMID 15694321, 15694322]; SGTA (IntAct/BioGRID) [PMID 32296183]; SGTB (IntAct/BioGRID) [PMID 32296183]; SMR3B (IntAct/BioGRID) [PMID 28514442, 33961781]; THAP12 (IntAct/BioGRID) [PMID 28514442]; TMEM259 (IntAct/BioGRID) [PMID 28514442, 33961781]; TPCN1 (IntAct/BioGRID) [PMID 28514442, 33961781]; TRAF1 (IntAct/HPRD) [PMID 10809768]; TRAF2 (IntAct/HPRD) [PMID 10809768]; TRAF3 (HPRD) [PMID 10809768]; TRAF5 (IntAct/HPRD) [PMID 10809768]; TRAF6 (HPRD) [PMID 12060722]; TYK2 (IntAct/BioGRID) [PMID 28514442, 33961781]; WWP1 (IntAct/BioGRID) [PMID 28514442, 33961781]; ZDHHC17 (IntAct/BioGRID) [PMID 28514442, 33961781].
TNFRSF19 interacts with ZKSCAN1 (IntAct/BioGRID) [PMID 28514442]; ZNF100 (IntAct/BioGRID) [PMID 28514442, 33961781]; ZNF101 (IntAct/BioGRID) [PMID 28514442, 33961781]; ZNF444 (IntAct/BioGRID) [PMID 28514442, 33961781]; ZNF696 (IntAct/BioGRID) [PMID 28514442, 33961781]; ZNF865 (IntAct/BioGRID) [PMID 28514442, 33961781].
TNFRSF19 is in a complex with LINGO1 (CORUM) [PMID 15694322, 17239012]; RTN4R (CORUM) [PMID 15694322, 17239012].